GO term: mitophagy
Species: Gallus gallus
Database: Gene Ontology annotations
Description: The selective autophagy process in which a mitochondrion is degraded by macroautophagy.
Identifier: GO:0000423
Synonyms: macromitophagy
Parent terms: is a autophagy of mitochondrion; is a macroautophagy
Child terms with annotated genes: type 2 mitophagy (3)
Aspect: biological process
Evidence codes: IBA biological aspect of ancestor; IEA electronic annotation; ISS sequence or structural similarity

Genes annotated directly (2):
- PHB2 (prohibitin 2): involved in, IEA; ISS
- ATG4B (autophagy related 4B cysteine peptidase): involved in, IBA; IEA; ISS

Genes annotated directly: involved in, IEA (13):
OGT RIMOC1 NIPSNAP2 ARFIP2 PINK1 EIF2S1 FUNDC1 PARK2 UBXN6 CLEC16A NIPSNAP1 ARHGAP26 NIPSNAP3A

Genes annotated directly: involved in, IBA; IEA (6):
- BECN1 (beclin 1)
- ATG7 (autophagy related 7)
- AMBRA1 (autophagy and beclin 1 regulator 1)
- SQSTM1 (sequestosome 1)
- BNIP3 (BCL2 interacting protein 3)
- ATG14 (autophagy related 14)

Genes annotated directly: involved in, IBA (12):
- ATG10 (autophagy related 10)
- ATG4A (autophagy related 4A cysteine peptidase)
- ATG4C (autophagy related 4C cysteine peptidase)
- ATG9A (autophagy related 9A)
- GABARAPL2 (GABA type A receptor associated protein like 2)
- LOC107055991 (autophagy-related protein 9A-like)
- LRBA (LPS responsive beige-like anchor protein)
- MAP1LC3B (microtubule associated protein 1 light chain 3 beta)
- SNX7 (sorting nexin 7)
- ULK1 (unc-51 like autophagy activating kinase 1)
- ULK2 (unc-51 like autophagy activating kinase 2)
- ULK3 (unc-51 like kinase 3)

Further genes annotated to more specific terms (2):
- MFN2 (mitofusin 2)
- OPTN (optineurin)
